Disease: Atrophy/Degeneration involving the corticospinal tracts
Species: Homo sapiens
Database: DisGeNET, all sources
UMLS: C4024897
Class: Pathologic Function

Score 0.1 to 0.3 (8):
- ELN (elastin)
- GTF2I (general transcription factor IIi)
- LIMK1 (LIM domain kinase 1)
- RFC2 (replication factor C subunit 2)
- CLIP2 (CAP-Gly domain containing linker protein 2)
- BAZ1B (bromodomain adjacent to zinc finger domain 1B)
- GTF2IRD1 (GTF2I repeat domain containing 1)
- TBL2 (transducin beta like 2)
